Organism: Dictyostelium discoideum
Source: Gene Ontology annotations
Aspect: biological process
Evidence codes: IBA biological aspect of ancestor; IEA electronic annotation; ISS sequence or structural similarity

Genes annotated directly (3):
- adk (ATP:adenosine 5'-phosphotransferase): acts upstream of or within, ISS | involved in, IBA
- DDB_G0286691 (hypothetical protein): involved in, IEA; IBA
- purC/E (phosphoribosylaminoimidazole carboxylase): acts upstream of or within, ISS | involved in, IBA

Further genes annotated to more specific terms (12):
- purD (phosphoribosylamine-glycine ligase)
- allB2 (hypothetical protein)
- purN (phosphoribosylglycinamide formyltransferase)
- ada (adenosine deaminase)
- hprT (hypoxanthine phosphoribosyltransferase)
- uox (urate oxidase)
- thfA (methylenetetrahydrofolate dehydrogenase (NAD+))
- guaD (guanine deaminase)
- xdh (xanthine dehydrogenase)
- allB1 (hypothetical protein)
- purF (phosphoribosylpyrophosphate amidotransferase)
- aprt (adenine phosphoribosyltransferase)

GO term: purine nucleobase metabolic process
The chemical reactions and pathways involving purine nucleobases, one of the two classes of nitrogen-containing ring compounds found in DNA and RNA, which include adenine and guanine.
Identifier: GO:0006144
Synonyms: purine base metabolic process; purine base metabolism
Parent terms: is a nucleobase metabolic process; is a purine-containing compound metabolic process
Child terms with annotated genes: purine nucleobase catabolic process (6); purine nucleobase biosynthetic process (7); adenine metabolic process (4); guanine metabolic process (2); hypoxanthine metabolic process (2); xanthine metabolic process (1)
